abnormal chemoreceptor morphology
Mus musculus (genes given as human orthologs), Harmonizome dataset MPO Gene-Phenotype Associations

any structural anomaly of any of the cells specialized to detect chemical substances and relay that information centrally in the nervous system (Mammalian Phenotype Ontology, MP_0001001)

Link: http://www.informatics.jax.org/searches/Phat.cgi?id=MP:0001001
Set type: phenotype
Association: gene-phenotype associations from phenotyping studies of knockout mice
Measurement: association by various assays depending on phenotype

Genes (26):
ASCL1, ATF5, B3GNT2, BBS1, BBS4, CCKAR, CHL1, CNGA2, EBF2, EGLN3, FEZF1, FST, GDF11, GNG2, GSX2, H2BC11, KIRREL3, LGALS1, NPC1, NPY1R, NPY2R, NXNL2, OR8A1, PHOX2B, SDHD,
ZEB1
